GO term: negative regulation of protein localization to cilium
Species: Macaca mulatta
Database: Gene Ontology annotations
Description: Any process that stops, prevents or reduces the frequency, rate or extent of protein localization to cilium.
Identifier: GO:1903565
Synonyms: down regulation of protein localization to cilium; down-regulation of protein localization to cilium; downregulation of protein localization to cilium
Parent terms: is a regulation of protein localization to cilium; is a negative regulation of protein localization
Regulates: negatively regulates protein localization to cilium
Child terms with annotated genes: negative regulation of protein localization to ciliary membrane (4)
Aspect: biological process
Evidence codes: IBA biological aspect of ancestor; IEA electronic annotation

Genes annotated directly (2):
- GDI2 (GDP dissociation inhibitor 2): involved in, IEA
- LZTFL1 (leucine zipper transcription factor like 1): involved in, IBA; IEA

Further genes annotated to more specific terms (3):
ARRB1 GRK2 IFT27
